Organism: Homo sapiens
Source: Harmonizome dataset GO Biological Process Annotations 2025
Set type: biological process
Association: gene-biological process associations from curated gene annotations
Measurement: association by literature curation

Genes (138):
- ROPN1 (rhophilin associated tail protein 1)
- SOCS1 (suppressor of cytokine signaling 1)
- KDM4D (lysine demethylase 4D)
- FNIP1 (folliculin interacting protein 1)
- ROPN1L (rhophilin associated tail protein 1 like)
- ADIPOQ (adiponectin, C1Q and collagen domain containing)
- CD74 (CD74 molecule)
- PPIA (peptidylprolyl isomerase A)
- CDK5RAP3 (CDK5 regulatory subunit associated protein 3)
- PGAP1 (post-GPI attachment to proteins inositol deacylase 1)
- ABL1 (ABL proto-oncogene 1, non-receptor tyrosine kinase)
- INSM1 (INSM transcriptional repressor 1)
- TNF (tumor necrosis factor)
- IRGM (immunity related GTPase M)
- DNAJC10 (DnaJ heat shock protein family (Hsp40) member C10)
- TARDBP (TAR DNA binding protein)
- GAS6 (growth arrest specific 6)
- PHIP (PHIP subunit of CUL4-Ring ligase complex)
- EGFR (epidermal growth factor receptor)
- CCNYL1 (cyclin Y like 1)
- FKBP8 (FKBP prolyl isomerase 8)
- ATG14 (autophagy related 14)
- SMOX (spermine oxidase)
- XBP1 (X-box binding protein 1)
- PARK7 (Parkinsonism associated deglycase)
- ACVR2A (activin A receptor type 2A)
- SIRT1 (sirtuin 1)
- SLIT2 (slit guidance ligand 2)
- STAT2 (signal transducer and activator of transcription 2)
- MT3 (metallothionein 3)
- FLT4 (fms related receptor tyrosine kinase 4)
- NDUFS4 (NADH:ubiquinone oxidoreductase subunit S4)
- FAXDC2 (fatty acid hydroxylase domain containing 2)
- GPER1 (G protein-coupled estrogen receptor 1)
- MEN1 (menin 1)
- CLIP3 (CAP-Gly domain containing linker protein 3)
- NHERF1 (NHERF family PDZ scaffold protein 1)
- PRR5L (proline rich 5 like)
- HLA-DRB1 (major histocompatibility complex, class II, DR beta 1)
- FGR (FGR proto-oncogene, Src family tyrosine kinase)
- HDAC3 (histone deacetylase 3)
- BMP4 (bone morphogenetic protein 4)
- MYDGF (myeloid derived growth factor)
- FIRRM (FIGNL1 interacting regulator of recombination and mitosis)
- RALB (RAS like proto-oncogene B)
- MUSK (muscle associated receptor tyrosine kinase)
- PLAUR (plasminogen activator, urokinase receptor)
- LIMCH1 (LIM and calponin homology domains 1)
- MMP9 (matrix metallopeptidase 9)
- STK4 (serine/threonine kinase 4)
- EFNA1 (ephrin A1)
- CHORDC1 (cysteine and histidine rich domain containing 1)
- REPS1 (RALBP1 associated Eps domain containing 1)
- CARD14 (caspase recruitment domain family member 14)
- PLXNB2 (plexin B2)
- RARRES2 (retinoic acid receptor responder 2)
- PDZD2 (PDZ domain containing 2)
- DAXX (death domain associated protein)
- PPP1R15B (protein phosphatase 1 regulatory subunit 15B)
- CORO1C (coronin 1C)
- BRAT1 (BRCA1 associated ATM activator 1)
- FN1 (fibronectin 1)
- IGFBP3 (insulin like growth factor binding protein 3)
- PTPN13 (protein tyrosine phosphatase non-receptor type 13)
- ODAM (odontogenic, ameloblast associated)
- NPTN (neuroplastin)
- ITLN1 (intelectin 1)
- CD4 (CD4 molecule)
- ZNF268 (zinc finger protein 268)
- TBX1 (T-box transcription factor 1)
- WDFY2 (WD repeat and FYVE domain containing 2)
- FGF19 (fibroblast growth factor 19)
- SMG8 (SMG8 nonsense mediated mRNA decay factor)
- THPO (thrombopoietin)
- LRRK2 (leucine rich repeat kinase 2)
- TERF2IP (TERF2 interacting protein)
- FER (FER tyrosine kinase)
- FAM20A (FAM20A golgi associated secretory pathway pseudokinase)
- PKN1 (protein kinase N1)
- C3 (complement C3)
- EPHA7 (EPH receptor A7)
- ZBED3 (zinc finger BED-type containing 3)
- VEGFA (vascular endothelial growth factor A)
- AKTIP (AKT interacting protein)
- RNASE1 (ribonuclease A family member 1, pancreatic)
- ITGB2 (integrin subunit beta 2)
- CAMKK2 (calcium/calmodulin dependent protein kinase kinase 2)
- IL34 (interleukin 34)
- TNIK (TRAF2 and NCK interacting kinase)
- INPP5K (inositol polyphosphate-5-phosphatase K)
- SEMA4D (semaphorin 4D)
- RIPK1 (receptor interacting serine/threonine kinase 1)
- FNIP2 (folliculin interacting protein 2)
- ARRB1 (arrestin beta 1)
- FBH1 (F-box DNA helicase 1)
- KLHL31 (kelch like family member 31)
- NSD1 (nuclear receptor binding SET domain protein 1)
- BMP2 (bone morphogenetic protein 2)
- PELI2 (pellino E3 ubiquitin protein ligase family member 2)
- ROPN1B (rhophilin associated tail protein 1B)
- FLOT1 (flotillin 1)
- CIB1 (calcium and integrin binding 1)
- C9orf72 (C9orf72-SMCR8 complex subunit)
- CADM4 (cell adhesion molecule 4)
- RSPO1 (R-spondin 1)
- IFT54 (intraflagellar transport 54)
- CACTIN (cactin, spliceosome C complex subunit)
- PRKDC (protein kinase, DNA-activated, catalytic subunit)
- CSF1R (colony stimulating factor 1 receptor)
- NIBAN1 (niban apoptosis regulator 1)
- PDCL3 (phosducin like 3)
- RACK1 (receptor for activated C kinase 1)
- NKX3-1 (NK3 homeobox 1)
- LYN (LYN proto-oncogene, Src family tyrosine kinase)
- ECT2 (epithelial cell transforming 2)
- ERBB4 (erb-b2 receptor tyrosine kinase 4)
- HSPB1 (heat shock protein family B (small) member 1)
- ROCK2 (Rho associated coiled-coil containing protein kinase 2)
- EIF2AK3 (eukaryotic translation initiation factor 2 alpha kinase 3)
- KDR (kinase insert domain receptor)
- IBTK (inhibitor of Bruton tyrosine kinase)
- PDGFA (platelet derived growth factor subunit A)
- NOP53 (NOP53 ribosome biogenesis factor)
- RAP2A (RAP2A, member of RAS oncogene family)
- GPNMB (glycoprotein nmb)
- SESN2 (sestrin 2)
- KNDC1 (kinase non-catalytic C-lobe domain containing 1)
- MOB1B (MOB kinase activator 1B)
- NPM1 (nucleophosmin 1)
- PTK2 (protein tyrosine kinase 2)
- FBLN1 (fibulin 1)
- PROM2 (prominin 2)
- ZC3H12A (zinc finger CCCH-type containing 12A)
- TSPYL2 (TSPY like 2)
- PAQR3 (progestin and adipoQ receptor family member 3)
- RASGRP1 (RAS guanyl releasing protein 1)
- SLC48A1 (solute carrier family 48 member 1)
- CDK2AP1 (cyclin dependent kinase 2 associated protein 1)

Set: regulation of protein phosphorylation
Any process that modulates the frequency, rate or extent of addition of phosphate groups into an amino acid in a protein. (Gene Ontology, GO_0001932)
Link: http://amigo.geneontology.org/amigo/term/GO:0001932
